Organism: Homo sapiens
Source: Harmonizome dataset GWAS Catalog SNP-Phenotype Associations
Set type: phenotype
Association: gene-phenotype associations by manual GWAS curation
Measurement: genetic association by data aggregation from genome-wide association and other genetic association studies

Genes (21):
LOC102724068, TCF7L2, TRIM42, ALOX12P2, FBXL17, LOC643542, CLHC1, WWOX, PDZD2, TSHZ2, ADAM19, NAALADL2, CDH23, RIN2, SLC25A36, TMEM132B, CDH4, EFCAB10, JPH3, PUS7, TAFA5

Set: Bipolar disorder (body mass index interaction)
Link: https://www.ebi.ac.uk/gwas/search?query=Bipolar disorder (body mass index interaction)
